Organism: Homo sapiens
Source: Harmonizome dataset InterPro Predicted Protein Domain Annotations
Set type: protein domain
Association: protein-protein domain associations by sequence similarity to domain signatures
Measurement: association by computational motif search

Genes (16):
TSPYL4, TSPYL1, TSPY8, TSPY10, SET, TSPYL2, TSPY2, NAP1L4, TSPYL5, TSPYL6, NAP1L3, TSPY4, NAP1L2, NAP1L5, NAP1L1, SETSIP

Gene set: Nucleosome assembly protein (NAP)
Link: https://www.ebi.ac.uk/interpro/entry/IPR002164
